# abnormal compact bone thickness

Organism: Mus musculus (genes given as human orthologs)
Source: Harmonizome dataset MPO Gene-Phenotype Associations
Set type: phenotype
Association: gene-phenotype associations from phenotyping studies of knockout mice
Measurement: association by various assays depending on phenotype

reduced or increased width of the superficial layer of compact bone (Mammalian Phenotype Ontology, MP_0000134)

Genes (81):
- ADIPOQ (adiponectin, C1Q and collagen domain containing)
- AGER (advanced glycosylation end-product specific receptor)
- AKR1A1 (aldo-keto reductase family 1 member A1)
- ANKH (ANKH inorganic pyrophosphate transport regulator)
- APOE (apolipoprotein E)
- ARHGAP1 (Rho GTPase activating protein 1)
- BGLAP (bone gamma-carboxyglutamate protein)
- BGN (biglycan)
- CCN3 (cellular communication network factor 3)
- CLDN18 (claudin 18)
- CLEC2D (C-type lectin domain family 2 member D)
- CNOT3 (CCR4-NOT transcription complex subunit 3)
- COL1A2 (collagen type I alpha 2 chain)
- COL2A1 (collagen type II alpha 1 chain)
- CREB3L1 (cAMP responsive element binding protein 3 like 1)
- CSF1 (colony stimulating factor 1)
- CSF1R (colony stimulating factor 1 receptor)
- CTNS (cystinosin, lysosomal cystine transporter)
- DLL3 (delta like canonical Notch ligand 3)
- EBF2 (EBF transcription factor 2)
- EIF2AK3 (eukaryotic translation initiation factor 2 alpha kinase 3)
- FAM20C (FAM20C golgi associated secretory pathway kinase)
- FGFR3 (fibroblast growth factor receptor 3)
- FIG4 (FIG4 phosphoinositide 5-phosphatase)
- FLNB (filamin B)
- FOS (Fos proto-oncogene, AP-1 transcription factor subunit)
- FRZB (frizzled related protein)
- FZD9 (frizzled class receptor 9)
- GALC (galactosylceramidase)
- GSK3B (glycogen synthase kinase 3 beta)
- GSN (gelsolin)
- HIVEP3 (HIVEP zinc finger 3)
- HSPG2 (heparan sulfate proteoglycan 2)
- IAPP (islet amyloid polypeptide)
- IBSP (integrin binding sialoprotein)
- IGF2 (insulin like growth factor 2)
- IGHM (immunoglobulin heavy constant mu)
- IL6 (interleukin 6)
- IL6ST (interleukin 6 cytokine family signal transducer)
- INPP5D (inositol polyphosphate-5-phosphatase D)
- IRAK3 (interleukin 1 receptor associated kinase 3)
- IRS1 (insulin receptor substrate 1)
- ISG15 (ISG15 ubiquitin like modifier)
- ITGB3 (integrin subunit beta 3)
- KITLG (KIT ligand)
- KL (klotho)
- KLF10 (KLF transcription factor 10)
- LMNA (lamin A/C)
- LRRK1 (leucine rich repeat kinase 1)
- MSTN (myostatin)
- MSX2 (msh homeobox 2)
- NCOR2 (nuclear receptor corepressor 2)
- NFIX (nuclear factor I X)
- NLRP3 (NLR family pyrin domain containing 3)
- NOS3 (nitric oxide synthase 3)
- PCOLCE (procollagen C-endopeptidase enhancer)
- PGR (progesterone receptor)
- PHEX (phosphate regulating endopeptidase X-linked)
- PHOSPHO1 (phosphoethanolamine/phosphocholine phosphatase 1)
- PTH (parathyroid hormone)
- PTHLH (parathyroid hormone like hormone)
- RUNX2 (RUNX family transcription factor 2)
- SLC30A5 (solute carrier family 30 member 5)
- SLC39A13 (solute carrier family 39 member 13)
- SMURF1 (SMAD specific E3 ubiquitin protein ligase 1)
- SOST (sclerostin)
- SRC (SRC proto-oncogene, non-receptor tyrosine kinase)
- STAT1 (signal transducer and activator of transcription 1)
- SUCO (SUN domain containing ossification factor)
- TCIRG1 (T cell immune regulator 1, ATPase H+ transporting V0 subunit a3)
- THBS2 (thrombospondin 2)
- THRA (thyroid hormone receptor alpha)
- THRB (thyroid hormone receptor beta)
- TMEM119 (transmembrane protein 119)
- TNFRSF11A (TNF receptor superfamily member 11a)
- TRPV5 (transient receptor potential cation channel subfamily V member 5)
- VCP (valosin containing protein)
- VDR (vitamin D receptor)
- WNT16 (Wnt family member 16)
- WWOX (WW domain containing oxidoreductase)
- ZMPSTE24 (zinc metallopeptidase STE24)

Link: http://www.informatics.jax.org/searches/Phat.cgi?id=MP:0000134
